Organism: Drosophila melanogaster
Source: Alliance of Genome Resources disease annotations
Evidence codes: IEA electronic annotation

Associated genes (3):
- Rab10 (Rab10): implicated via orthology, IEA based on SEC4 (Sce)
- CG8230 (uncharacterized protein): implicated via orthology, IEA based on DYM (Hsa)
- Rab8 (Rab8): implicated via orthology, IEA based on SEC4 (Sce)

Disease: Dyggve-Melchior-Clausen disease
A spondyloepimetaphyseal dysplasia characterized by clawed fingers, platyspondyly of the spine, abnormalities of the iliac crest, intellectual disability and mucopolysaccharide in the urine that has material basis in homozygous or compound heterozygous mutation in the DYM gene on chromosome 18q21.
Identifier: DOID:0111167
Synonyms: DMC; DMC disease; Dyggve-Melchior-Clausen syndrome; Dyggve-Melchior-Clausen syndrome X linked; pseudo-Morquio disease type I
Parent terms: is a autosomal recessive disease; is a spondyloepimetaphyseal dysplasia; is a intellectual disability; is a syndrome; is a Dwarfism
Child terms with annotated genes: Smith-McCort dysplasia (3)
